Disease: autosomal recessive infantile hypercalcemia
Species: Homo sapiens
Database: GenCC gene-disease validity submissions
Identifier: MONDO:0007749

Genes (2):
- CYP24A1 (cytochrome P450 family 24 subfamily A member 1): supportive (autosomal recessive, Orphanet) PMID:21675912
- SLC34A1 (solute carrier family 34 member 1): supportive (autosomal recessive, Orphanet) PMID:26047794
